microRNA set: TMBIM4
Species: Homo sapiens
Database: miEAA, NPInter mature

microRNAs (10):
hsa-miR-141-3p hsa-miR-5688 hsa-miR-200a-5p hsa-miR-132-3p hsa-miR-21-3p hsa-miR-30b-3p hsa-miR-499a-3p hsa-miR-208a-3p hsa-miR-186-3p hsa-miR-208b-3p
